Compound: Chicoric Acid
Species: Homo sapiens
Database: Probes & Drugs

Targets (6):
- LEF: biochemical pActivity 4.8
- HSD17B10 (hydroxysteroid 17-beta dehydrogenase 10): biochemical pActivity 5.4
- TP53 (tumor protein p53): biochemical pActivity 8.2
- YOPH: covalent; biochemical pActivity 4.54
- ALOX15 (arachidonate 15-lipoxygenase): biochemical pActivity 4.4
- TDP1 (tyrosyl-DNA phosphodiesterase 1): biochemical pActivity 6.1
